rno-miR-326-5p
Rattus norvegicus, miRDB v6.0

Method: targets predicted by MirTarget, scored from 50 to 100; a score above 80 is most likely real

Predicted targets, score 80 to 90 (51):
- Abcg4 (ATP binding cassette subfamily G member 4)
- Adamts4 (ADAM metallopeptidase with thrombospondin type 1 motif, 4)
- Ap1b1 (adaptor related protein complex 1 subunit beta 1)
- Arhgdia (Rho GDP dissociation inhibitor alpha)
- Arpc4 (actin related protein 2/3 complex, subunit 4)
- Carhsp1 (calcium regulated heat stable protein 1)
- Clec9a (C-type lectin domain containing 9A)
- Clk2 (CDC-like kinase 2)
- Csad (cysteine sulfinic acid decarboxylase)
- Derl3 (derlin 3)
- Fcgr3a (Fc gamma receptor 3A)
- Flnc (filamin C)
- Fndc7 (fibronectin type III domain containing 7)
- Gab1 (GRB2-associated binding protein 1)
- Insrr (insulin receptor-related receptor)
- Klf12 (KLF transcription factor 12)
- Lcn2 (lipocalin 2)
- Lpcat4 (lysophosphatidylcholine acyltransferase 4)
- Nat8l (N-acetyltransferase 8-like)
- Nkx2-2 (NK2 homeobox 2)
- Nup42 (nucleoporin 42)
- Pgpep1 (pyroglutamyl-peptidase I)
- Plcxd2 (phosphatidylinositol-specific phospholipase C, X domain containing 2)
- Plppr2 (phospholipid phosphatase related 2)
- Pogk (pogo transposable element derived with KRAB domain)
- Prr5 (proline rich 5)
- Rad51c (RAD51 paralog C)
- Rph3a (rabphilin 3A)
- S100pbp (S100P binding protein)
- Sdc3 (syndecan 3)
- Sh3kbp1 (SH3 domain-containing kinase-binding protein 1)
- Slc16a12 (solute carrier family 16, member 12)
- Slc6a9 (solute carrier family 6 member 9)
- Snx5 (sorting nexin 5)
- Srcin1 (SRC kinase signaling inhibitor 1)
- Stim1 (stromal interaction molecule 1)
- Syndig1l (synapse differentiation inducing 1-like)
- Tada2b (transcriptional adaptor 2B)
- Traf3 (Tnf receptor-associated factor 3)
- Trak1 (trafficking kinesin protein 1)
- Trh (thyrotropin releasing hormone)
- Trim47 (tripartite motif-containing 47)
- Tspan9 (tetraspanin 9)
- Ttll3 (tubulin tyrosine ligase like 3)
- Unc119b (unc-119 lipid binding chaperone B)
- Vamp2 (vesicle-associated membrane protein 2)
- Zc4h2 (zinc finger C4H2-type containing)
- Zdhhc8 (zDHHC palmitoyltransferase 8)
- Zfp282 (zinc finger protein 282)
- Zfp593 (zinc finger protein 593)
- Zfyve27 (zinc finger FYVE-type containing 27)

Predicted targets, score 90 to 100 (25):
Abl1, Ccdc97, Cdc42ep1, Ctsd, Dab2ip, Dcakd, Gatad2b, Glis2, Grip2, Hrh3, Il2rb, Map3k11, Mknk2, Ndor1, Nectin1, Nfasc, Nhlh1, Phb1, Ppp1r12a, Prl4a1, Sgcd, Ttyh3, Zfp609, Zfp787, Zmynd10

Transcript models since retired from RefSeq, score 80 or more (4):
NM_001108180, NM_001134410, NM_001168703, NM_017277
